focal segmental glomerulosclerosis 7
Xenopus tropicalis, Alliance of Genome Resources disease annotations

A focal segmental glomerulosclerosis that has material basis in an autosomal dominant mutation of the PAX2 gene on chromosome 10q24.31.

Identifier: DOID:0111132
Synonyms: FSGS7
Parent terms: is a autosomal dominant disease; is a focal segmental glomerulosclerosis
Evidence codes: IEA electronic annotation

Associated genes (1):
- pax2 (paired box 2): implicated via orthology, IEA based on PAX2 (Hsa)
